GO term: regulation of myotube differentiation
Species: Sus scrofa
Database: Gene Ontology annotations
Description: Any process that modulates the frequency, rate or extent of myotube differentiation. Myotube differentiation is the process in which a relatively unspecialized cell acquires specialized features of a myotube cell. Myotubes are multinucleated cells that are formed when proliferating myoblasts exit the cell cycle, differentiate and fuse.
Identifier: GO:0010830
Parent terms: is a regulation of striated muscle cell differentiation
Regulates: regulates myotube differentiation
Child terms with annotated genes: positive regulation of myotube differentiation (8); negative regulation of myotube differentiation (7); regulation of skeletal muscle fiber development (8); regulation of skeletal muscle fiber differentiation (1)
Aspect: biological process
Evidence codes: IEA electronic annotation

Genes annotated directly (1):
- SIK1 (salt inducible kinase 1): involved in, IEA

Further genes annotated to more specific terms (22):
- ACTN3 (actinin alpha 3)
- ATP11A (ATPase phospholipid transporting 11A)
- BHLHA15 (basic helix-loop-helix family member a15)
- BHLHE41 (basic helix-loop-helix family member e41)
- CCN3 (cellular communication network factor 3)
- CYP26B1 (cytochrome P450 family 26 subfamily B member 1)
- FBXO22 (F-box protein 22)
- FRMD4B (FERM domain containing 4B)
- HDAC5 (histone deacetylase 5)
- MAML1 (mastermind like transcriptional coactivator 1)
- MMP14 (matrix metallopeptidase 14)
- MYF5 (myogenic factor 5)
- MYF6 (myogenic factor 6)
- MYOD1 (myogenic differentiation 1)
- MYOG (myogenin)
- NKX2-5 (NK2 homeobox 5)
- NOTCH1 (notch receptor 1)
- PIEZO1 (piezo type mechanosensitive ion channel component 1)
- RBM24 (RNA binding motif protein 24)
- RPL3L (ribosomal protein L3 like)
- SHOX2 (SHOX homeobox 2)
- SMYD1 (SET and MYND domain containing 1)
